Organism: Mus musculus
Source: miEAA, miRPathDB GO Biological process mature

microRNAs (10):
mmu-miR-1191b-3p, mmu-miR-1224-5p, mmu-miR-130a-3p, mmu-miR-130b-3p, mmu-miR-206-3p, mmu-miR-222-3p, mmu-miR-301a-3p, mmu-miR-3079-5p, mmu-miR-34b-3p, mmu-miR-7650-3p

microRNA set: response to radiation
